Gene set: OTP human tf ARCHS4 coexpression
Species: Homo sapiens
Database: Enrichr library ARCHS4 TFs Coexp
Set type: genes whose expression correlates most with the named gene across public RNA-seq samples
Resource: http://amp.pharm.mssm.edu/archs4

Genes (299):
AC002056.3, AC004019.10, AC008522.1, AC073109.2, AC096649.1, AC105339.1, AC118758.1, ACTL6B, AGAP1, AJAP1, AMPH, ANO8, AP3S2, APBA2, APC2, ARHGEF7, ARK2C, ARNT2, ATAT1, ATCAY, ATP5F1D, ATP6V1G2, ATP8A1, ATP8A2P2, AUTS2,
B3GALT2, BACH2, BASP1, BAZ2B, BEND5, BEX1, BEX3, BEX4, BMERB1, BMS1P3, BORCS8, BRSK2, C8orf34, CARMIL3, CCDC184, CDH8, CDK14, CELF3, CELF5, CEP170, CFAP119, CICP24, CLBA1, CLCN4, COX6B2,
COX7A2, CRABP1, CRCP, CRMP1, CSRNP3, CTC-554D6.1, CTD-2015B23.2, CTD-2555K7.1, CTNNA2, CWC15, CYP2A13, CYP2F2P, DCLK2, DISP3, DMRT2, DNER, DPF1, DPYSL3, DPYSL4, DPYSL5, DTD1, DYNLL2, EBF2, EBF3, EHMT1,
EIF4BP5, ELAVL4, ENC1, ENSAP2, ERC2, FAM120A2P, FAXC, FEZ1, FLRT1, FMN2, FRRS1L, GDAP1, GDAP1L1, GDI1, GLDCP1, GNG2, GNG3, GPC2, GPR153, GPR19, GPRIN1, GRAMD4P3, GRIK2, GRIN2D, GRIPAP1,
GS1-21A4.2, GSTA4, GTF2IP1, H3-3A, HIPK4, HOXB8, IGSF5, INA, ING4, INSM1, IRX1, JPT1, KATNAL1, KCND2, KIAA0408, KIAA1549, KIDINS220, KLHDC8A, KLHL13, KLHL29, KLHL35, KRTAP4-16, LHX1, LHX5, LMO1,
LRRC37A13P, LSMEM1, LUC7L2, LUZP2, LYPD6, MAB21L1, MAGED4B, MAP2, MAP6, MAPK8, MAPK8IP1, MAPT, MARCKSL1, MATCAP1, MDGA2, MEIS2, MINAR1, MLLT11, MSANTD3-TMEFF1, MYO16, MYT1L, NAP1L3, NCAM1, NCAN, NDUFB1P1,
NEDD4L, NEFL, NETO2, NEUROD4, NEXMIF, NFASC, NHLH1, NHLH2, NKAIN1, NLGN2, NNAT, NOVA1, NPIPA7, NRBF2P3, NRXN2, NRXN3, NSG2, NUP35, NYAP1, PAFAH1B3, PAK5, PAX7, PBX3, PCDH15, PCDH8,
PCDHB19P, PGM2L1, PHACTR3, PHF14, PHF21B, PKIA, PLCL1, PLPPR3, PLXNA2, PNMA1, POLR2F, POMC, POU3F2, POU3F4, PRDM8, PRRG3, PSD2, PTCD1, PTGES3P3, PTMAP4, PTPRN2, RAD51L3-RFFL, RBP1, RGMA, RGMB,
RGS8, RHBDL2, RND3, ROBO3, RP11-141C7.3, RP11-159H10.1, RP11-176H8.3, RP11-213G2.5, RP11-229P13.27, RP11-307L3.2, RP11-343C2.9, RP11-42O15.2, RP11-444E17.6, RP11-447H19.1, RP11-488C13.1, RP11-501C14.7, RP11-578O24.2, RP11-638L3.4, RP11-680E19.1, RP11-82H13.2, RP11-885B4.2, RP11-886H22.1, RP11-91J3.1, RP5-878I13.1, RP5-981L23.2,
RPAIN, RPL18AP2, RPL23AP41, RPL31P56, RPL38P3, SALL3, SBK1, SCHIP1, SCN3A, SCN3B, SCRG1, SELENOK, SEPTIN3, SERP2, SF3A3P1, SGCZ, SIRT4, SKA2, SKA2P1, SLC10A4, SLC26A10P, SLIT1, SLITRK1, SNRPCP16, SNX18P1Y,
SORCS3, SOX3, SP3P, SPHAR, SPSB4, SRGAP3, SRPK2P1, ST13P11, ST6GAL2, ST8SIA2, STK32A, STMN2, STMN4, SYBU, TAFA5, TARS2, TAS2R50, TBCA, TCAF1, TFAP2D, THA1P, THAP10, TMEM134, TMEM240, TMEM35A,
TNRC6B, TSPAN11, TTC3, TUBA1A, TUBB2A, TUBB2B, TUBB3, UBE2NP1, UBE2QL1, USP49, XPR1, ZBTB20, ZBTB8B, ZFAND6P1, ZFHX2, ZFTA, ZNF302, ZNF536, ZNF619, ZNF705A, ZNF821, ZNF827, ZNHIT3, ZSCAN9
